Relations of Homo sapiens AGPAT3 in curated interaction databases, through Pathway Commons

AGPAT3 interacts with ABHD16A (IntAct/BioGRID) [PMID 32296183]; APOB (BioGRID) [PMID 33961781]; APP (BioGRID) [PMID 21832049]; AQP6 (IntAct/BioGRID) [PMID 32296183]; ARL15 (IntAct/BioGRID) [PMID 27173435]; ATP13A3 (BioGRID) [PMID 33961781]; ATP2A1 (BioGRID) [PMID 34079125]; BCL7B (BioGRID) [PMID 33961781]; BNIP2 (IntAct/BioGRID) [PMID 32296183]; CAV2 (BioGRID) [PMID 33961781]; CAVIN3 (BioGRID) [PMID 33961781]; CMAS (BioGRID) [PMID 33961781]; CMSS1 (BioGRID) [PMID 33961781]; CMTM5 (BioGRID) [PMID 33961781]; COX7A2 (BioGRID) [PMID 33961781]; CREB3 (IntAct/BioGRID) [PMID 21516116]; CREB3L1 (IntAct/BioGRID) [PMID 32296183]; CTLA4 (BioGRID) [PMID 33961781]; ENDOD1 (BioGRID) [PMID 33961781]; ENTREP1 (IntAct/BioGRID) [PMID 26186194, 28514442, 33961781]; FAM133A (IntAct/BioGRID) [PMID 32296183]; FAM241A (BioGRID) [PMID 33961781]; FNDC4 (BioGRID) [PMID 26186194]; GNAQ (BioGRID) [PMID 33961781]; GOLT1A (IntAct/BioGRID) [PMID 32296183].
AGPAT3 interacts with GPM6A (BioGRID) [PMID 26186194]; GPR52 (IntAct/BioGRID) [PMID 26186194, 28514442, 33961781]; GPR89A (IntAct/BioGRID) [PMID 28514442]; GPR89B (BioGRID) [PMID 28514442]; HNRNPL (BioGRID) [PMID 28611215]; HSD17B11 (IntAct/BioGRID) [PMID 32296183]; HSD17B13 (IntAct/BioGRID) [PMID 32296183]; HSPA8 (IntAct/BioGRID) [PMID 28514442]; IFITM3 (BioGRID) [PMID 33961781]; KDELR1 (BioGRID) [PMID 33961781]; KDELR3 (IntAct/BioGRID) [PMID 28514442, 33961781]; METTL9 (IntAct/BioGRID) [PMID 27173435]; MFSD14B (IntAct/BioGRID) [PMID 32296183]; MPP1 (IntAct/BioGRID) [PMID 32296183]; NCLN (IntAct/BioGRID) [PMID 27173435]; NIPAL1 (BioGRID) [PMID 33961781]; NKAPD1 (IntAct/BioGRID) [PMID 32296183]; NOMO1 (IntAct/BioGRID) [PMID 27173435]; OPALIN (BioGRID) [PMID 33961781]; OR10H2 (BioGRID) [PMID 33961781]; PLCB3 (BioGRID) [PMID 33961781]; PTH1R (BioGRID) [PMID 26186194]; PTK2 (BioGRID) [PMID 33961781]; PUS7 (BioGRID) [PMID 33961781]; RABL3 (BioGRID) [PMID 33961781].
AGPAT3 interacts with S1PR4 (BioGRID) [PMID 33961781]; SCYL1 (IntAct/BioGRID) [PMID 28514442, 33961781]; SERINC1 (IntAct/BioGRID) [PMID 27173435]; SIGMAR1 (BioGRID) [PMID 33961781]; SLC10A1 (IntAct/BioGRID) [PMID 32296183]; SLC18A1 (BioGRID) [PMID 33961781]; SLC22A4 (BioGRID) [PMID 33961781]; SLC31A2 (BioGRID) [PMID 33961781]; SLC35C2 (IntAct/BioGRID) [PMID 32296183]; SLC39A14 (BioGRID) [PMID 33961781]; SLC6A15 (IntAct/BioGRID) [PMID 28514442, 33961781]; SLC7A1 (IntAct/BioGRID) [PMID 28514442, 33961781]; SOAT1 (BioGRID) [PMID 33961781]; SPCS1 (BioGRID) [PMID 33961781]; SREK1IP1 (IntAct/BioGRID) [PMID 32296183]; TMEM120A (IntAct/BioGRID) [PMID 27173435]; TMEM120B (IntAct/BioGRID) [PMID 27173435]; TMEM14B (IntAct/BioGRID) [PMID 32296183]; TMEM167B (IntAct/BioGRID) [PMID 32296183]; TMPRSS11B (BioGRID) [PMID 34709727]; TMX2 (IntAct/BioGRID) [PMID 32296183]; TOM1L1 (IntAct/BioGRID) [PMID 28514442, 33961781]; TSPAN15 (BioGRID) [PMID 33961781]; TSPAN17 (IntAct/BioGRID) [PMID 26186194, 28514442, 33961781]; TSPAN3 (BioGRID) [PMID 26186194].
AGPAT3 interacts with TSPAN5 (IntAct/BioGRID) [PMID 26186194, 28514442, 33961781]; TSPAN8 (BioGRID) [PMID 33961781]; TTYH1 (BioGRID) [PMID 33961781]; VAPB (BioGRID) [PMID 33961781]; VIPR2 (BioGRID) [PMID 33961781]; VKORC1L1 (BioGRID) [PMID 33961781]; WBP4 (BioGRID) [PMID 33961781]; YIPF3 (IntAct/BioGRID) [PMID 28514442, 33961781].